Organism: Bos taurus
Source: Gene Ontology annotations
Aspect: biological process
Evidence codes: IEA electronic annotation; ISS sequence or structural similarity

Genes annotated directly (1):
- PEX5 (peroxisomal biogenesis factor 5): involved in, ISS; IEA

GO term: protein import into peroxisome matrix, substrate release
The process by which the cargo protein is released into the peroxisomal matrix, following translocation across the membrane.
Identifier: GO:0044721
Parent terms: is a protein-containing complex disassembly; part of protein import into peroxisome matrix
